Organism: Homo sapiens
Source: miEAA, miRPathDB WikiPathways mature

microRNAs (63):
hsa-let-7a-3p, hsa-let-7b-3p, hsa-let-7f-1-3p, hsa-let-7f-2-3p, hsa-miR-101-3p, hsa-miR-103a-3p, hsa-miR-106b-5p, hsa-miR-1179, hsa-miR-1185-1-3p, hsa-miR-1185-2-3p, hsa-miR-125a-5p, hsa-miR-143-3p, hsa-miR-146a-3p, hsa-miR-15a-5p, hsa-miR-15b-5p, hsa-miR-16-5p, hsa-miR-17-5p, hsa-miR-195-5p, hsa-miR-203a-5p, hsa-miR-203b-5p, hsa-miR-208a-3p, hsa-miR-208b-3p, hsa-miR-20a-5p, hsa-miR-20b-5p, hsa-miR-29a-3p,
hsa-miR-29c-3p, hsa-miR-323a-5p, hsa-miR-3617-5p, hsa-miR-3659, hsa-miR-3668, hsa-miR-376a-2-5p, hsa-miR-3940-5p, hsa-miR-4265, hsa-miR-4296, hsa-miR-4322, hsa-miR-4445-5p, hsa-miR-4507, hsa-miR-4698, hsa-miR-4711-3p, hsa-miR-4766-5p, hsa-miR-4789-5p, hsa-miR-4803, hsa-miR-499a-5p, hsa-miR-519d-3p, hsa-miR-5682, hsa-miR-581, hsa-miR-629-5p, hsa-miR-641, hsa-miR-643, hsa-miR-645,
hsa-miR-6718-5p, hsa-miR-6740-5p, hsa-miR-6792-5p, hsa-miR-6802-5p, hsa-miR-6822-3p, hsa-miR-6839-3p, hsa-miR-6872-5p, hsa-miR-758-3p, hsa-miR-8057, hsa-miR-8081, hsa-miR-876-3p, hsa-miR-95-3p, hsa-miR-98-3p

microRNA set: Genotoxicity pathway
